GO term: S-adenosyl-L-methionine:8-amino-7-oxononanoate transaminase activity
Species: Pseudomonas aeruginosa PAO1
Database: Gene Ontology annotations
Description: Catalysis of the reaction: (8S)-8-amino-7-oxononanoate + S-adenosyl-L-methionine = S-adenosyl-4-methylsulfanyl-2-oxobutanoate + (7R,8S)-7,8-diammoniononanoate.
Identifier: GO:0004015
Synonyms: adenosyl methionine-8-amino-7-oxononanoate transaminase activity; adenosylmethionine-8-amino-7-oxononanoate aminotransferase activity; adenosylmethionine-8-amino-7-oxononanoate transaminase activity
Parent terms: is a transaminase activity
Aspect: molecular function
Evidence codes: IBA biological aspect of ancestor; IEA electronic annotation

Genes annotated directly (1):
- bioA (adenosylmethionine--8-amino-7-oxononanoate aminotransferase BioA): enables, IEA; IBA

Genes annotated directly: enables, IBA (5):
- spuC (aminotransferase)
- PA0132 (beta alanine--pyruvate transaminase)
- PA5313 (omega amino acid--pyruvate transaminase)
- PA0221 (aminotransferase)
- PA4805 (hypothetical protein)
